GOBP_RNA_5_END_PROCESSING
Homo sapiens, MSigDB 2026.2.Hs, GO biological process

RNA 5'-end processing

Exact source: GO:0000966

Members (41):
SNRPE, TBL3, PRORP, NOP9, SNRPG, RPP38, NOP14, RNMT, SNRPD1, POP7, LSM10, SNRPF, POP5, RAMACL, NOC4L, RPP25L, POP4, TGS1, LSM11, POP1, HSD17B10, SSB, RPP21, FCF1, ABT1,
RAMAC, RPP14, RNGTT, SNRPD2, RPP40, UTP20, RPP25, TRMT10C, NCBP1, CMTR2, THG1L, PNPT1, SNRPB, CMTR1, RPP30, SNRPD3
